# TG(20:2n6/22:5(7Z,10Z,13Z,16Z,19Z)/22:6(4Z,7Z,10Z,13Z,16Z,19Z))

Organism: Homo sapiens
Source: Harmonizome dataset HMDB Metabolites of Enzymes
Set type: metabolite
Association: protein-metabolite associations by manual literature curation
Measurement: association by literature curation

Genes (34):
PLB1, PNPLA4, CEL, APOA5, MGLL, LIPE, CETP, LPL, PNPLA3, PNLIPRP1, P4HB, PNLIPRP2, MOGAT2, CD36, LIPG, CPT1B, SLC27A1, DGAT1, CES1, DGAT2, APOC3, LIPC, MTTP, PNLIP, MOGAT3,
LIPF, CPT2, APOA1, APOB, CPT1A, MOGAT1, LIPA, APOA4, APOE

Link: http://www.hmdb.ca/metabolites/HMDB53626
